# RAI1

Organism: Homo sapiens
Source: miEAA, NPInter mature

microRNAs (23):
hsa-miR-302c-3p, hsa-miR-411-3p, hsa-miR-379-3p, hsa-miR-543, hsa-miR-4262, hsa-miR-504-5p, hsa-miR-1914-3p, hsa-miR-423-3p, hsa-miR-380-3p, hsa-miR-374a-3p, hsa-miR-3184-5p, hsa-miR-769-3p, hsa-miR-744-3p, hsa-miR-181c-3p, hsa-miR-3143, hsa-miR-129-2-3p, hsa-miR-3153, hsa-miR-181a-3p, hsa-miR-602, hsa-miR-194-5p, hsa-miR-181b-5p, hsa-miR-181d-5p, hsa-miR-129-5p
